Regulator (lncRNA or gene): SLC25A15 (solute carrier family 25 member 15)
Species: Homo sapiens
Database: LncTarD

Positively regulated targets (5):
- AKAP12 (A-kinase anchoring protein 12): Hepatocellular carcinoma, ceRNA(miR-183-5p), cell proliferation(-);cell growth(-); PMID 32278306
- DYRK2 (dual specificity tyrosine phosphorylation regulated kinase 2): Hepatocellular carcinoma, ceRNA(miR-183-5p), cell proliferation(-);cell growth(-); PMID 32278306
- FOXN3 (forkhead box N3): Hepatocellular carcinoma, ceRNA(miR-183-5p), cell proliferation(-);cell growth(-); PMID 32278306
- FOXO1 (forkhead box O1): Hepatocellular carcinoma, ceRNA(miR-183-5p), cell proliferation(-);cell growth(-); PMID 32278306
- LATS2 (large tumor suppressor kinase 2): Hepatocellular carcinoma, ceRNA(miR-183-5p), cell proliferation(-);cell growth(-); PMID 32278306
